Gene list: TG(22:2(13Z,16Z)/20:1(11Z)/20:5(5Z,8Z,11Z,14Z,17Z))
Species: Homo sapiens
Database: Harmonizome dataset HMDB Metabolites of Enzymes
Link: http://www.hmdb.ca/metabolites/HMDB54457
Set type: metabolite
Association: protein-metabolite associations by manual literature curation
Measurement: association by literature curation

Genes (34):
APOA1, APOA4, APOA5, APOB, APOC3, APOE, CD36, CEL, CES1, CETP, CPT1A, CPT1B, CPT2, DGAT1, DGAT2, LIPA, LIPC, LIPE, LIPF, LIPG, LPL, MGLL, MOGAT1, MOGAT2, MOGAT3,
MTTP, P4HB, PLB1, PNLIP, PNLIPRP1, PNLIPRP2, PNPLA3, PNPLA4, SLC27A1
